Organism: Bos taurus
Source: Gene Ontology annotations
Aspect: molecular function
Evidence codes: IBA biological aspect of ancestor; IEA electronic annotation

Genes annotated directly (2):
- CXCL11 (C-X-C motif chemokine ligand 11): enables, IEA
- CXCL8 (C-X-C motif chemokine ligand 8): enables, IBA; IEA

Genes annotated directly: enables, IBA (6):
CCL27, CXCL10, CXCL5, CXCL9, PF4, PPBP

Further genes annotated to more specific terms (1):
TFF2

GO term: CXCR chemokine receptor binding
Binding to a chemokine receptor in the CXCR family.
Identifier: GO:0045236
Synonyms: alpha chemokine receptor binding
Parent terms: is a chemokine receptor binding
Child terms with annotated genes: interleukin-8 receptor binding (1); CXCR4 chemokine receptor binding (1); CXCR3 chemokine receptor binding (4)
